GO term: nuclear periphery
Species: Dictyostelium discoideum
Database: Gene Ontology annotations
Description: The portion of the nuclear lumen proximal to the inner nuclear membrane.
Identifier: GO:0034399
Parent terms: is a cellular anatomical structure; part of nuclear lumen
Child terms with annotated genes: nuclear lamina (2)
Aspect: cellular component
Evidence codes: IBA biological aspect of ancestor; IDA direct assay

Genes annotated directly (3):
- anapc4 (anaphase promoting complex subunit 4): is active in, IBA
- cdk1 (CDC2 subfamily protein kinase): located in, IDA (existence overlaps mitotic interphase) PMID:39329697
- DDB_G0293138 (hypothetical protein): is active in, IBA

Further genes annotated to more specific terms (1):
DDB_G0289429
